Gene set: Lymphoblastoid BTO:0000773 X126.126 HM40.GM12878
Species: Homo sapiens
Database: Enrichr library ProteomicsDB 2020
Set type: proteins with high abundance in a cell line or tissue by mass spectrometry
Resource: https://www.proteomicsdb.org/

Genes (311):
CTBP1, TMC8, UBR4, XRCC1, PPP4R2, RABL3, POLR1E, SGPP1, VKORC1, CHCHD1, RRP1, FANCG, SLC38A10, GIMAP2, CBLL1, GSDMD, RCOR3, YME1L1, KDM6A, MT-CO3, ANAPC4, ADAT1, ATAD1, SLC38A1, ASCC1,
SENP6, RPS19BP1, EIF2B5, EDF1, LYST, AHDC1, WDR33, PNPT1, KGD4, CEP170, NAGA, ARPC5L, TPCN1, CLDND1, GMPPA, BATF, SELENOS, STARD13, VBP1, SMARCC2, PRRC2B, CCDC25, EIF2AK2, SELENOH, IGLV3-1,
FAHD2A, CDC27, HUS1, VRK3, COIL, STAMBP, UBA3, LYRM4, IL4I1, UBLCP1, PARP9, STAT3, MGMT, PPP1R12B, MRE11, SYNJ2, CHSY1, GOLGA7, IFIT1, SPG7, PSMD10, POLI, ATAD3B, KPNA4, PNISR,
RNF113A, DDX50, PLEKHF1, ANKRD35, INTS10, CRACR2A, PLXNA2, CSPP1, MYO1E, COPB1, FAAP100, SCIMP, SCO1, SEC23B, TOE1, LZTR1, EAF1, TRIM23, LMTK2, PRKRA, LATS1, RGS19, GTF2IRD1, TNRC6C, SYF2,
TP53RK, NSUN4, PHF21A, ASH1L, CDCA3, NSA2, TERF2IP, CRYM, KLF16, MORF4L2, LARP6, POLA2, CWC22, BCOR, BARD1, TTC7A, CDK11B, CD53, ARL6IP6, IDH3B, LAT2, AP3S1, SEMA4D, TSR2, MANSC1,
ALG1, MRPS2, MKRN2, RLIG1, RGL2, TBX3, PDSS2, CASZ1, VAC14, NEDD9, EIF1AD, GMEB1, H1-2, ZPR1, RBBP9, SIK2, FBXO11, AVEN, TNRC18, RBM39, NDUFAF5, BCL10, ZFHX3, WDR4, MRPL11,
TMED8, CD300A, NDEL1, TM7SF2, SLC7A6OS, PDAP1, RPF2, EVI5, SLC16A10, CASC3, YY1, SPN, ZNF706, BET1L, ACCS, TERF1, C8orf33, UCHL5, VTI1A, PPP3R1, DPF2, FOCAD, DENND3, USP13, TRERF1,
RNASEH2A, IFIT2, TTC21B, MRPL23, QTMAN, GPBP1, PSD3, ARPP19, MBD2, IVL, RILPL2, ZBTB2, REST, HSPA14, IBTK, H1-5, LAMP3, JTB, TXNDC11, AKNA, OCC1, GALK2, RANBP10, NT5DC4, EXOC2,
EPC1, FANCD2, NDUFS8, HSH2D, CBR4, LANCL2, PHF12, DICER1, CD38, PSMD13, PPIP5K2, ZC2HC1A, CHMP5, HLA-DQA2, IFIT5, NCF2, GFM2, PQBP1, SLC1A4, TMEM9B, COPS7B, TLK2, UTP11, CDK9, PGLS,
IPCEF1, NOTCH1, PTBP3, ATP6V1D, CREB1, GTPBP1, WDR24, SNX14, C4BPA, RPL7L1, USP40, LAS1L, DPP9, USF1, MFSD6, PLAC8, LNPEP, CBFA2T2, FCER1G, ARFGAP2, FBXO45, ABLIM3, MRPS26, KRR1, INSR,
INPP1, ZCCHC4, CEPT1, SP1, KLHL34, C1orf35, NAA10, MRPS18A, TBC1D12, NUCB1, MIEN1, LGSN, TMEM167A, CAPN7, WRNIP1, CDC23, XPNPEP1, AAMP, ARHGAP39, APH1A, SREBF2, ZNF687, COX14, HMGCL, DMAP1,
TRPV2, KCTD18, GINS3, TSC22D3, TTYH3, LBR, APC, USP1, IGHA1, CASP7, SEC16A, ISG20, ITGB8, TDP2, RNF34, EML2, DYRK1A, CAB39, CCNK, ZNF830, LRBA, METTL2B, NDUFAF4, DTX3L, TNRC6B,
TCF3, PMM2, GTF2B, YTHDC1, HNF1B, DST, CHCHD4, PEX11B, PREPL, NME7, FBXO7
